Organism: Mus musculus
Source: MSigDB 2026.2.Mm, Mammalian Phenotype Ontology

Members (15):
Afdn, C2cd3, Cyfip1, Epb41l5, Fgfr1, Gm42742, Ncstn, Pdpk1, Phactr4, Pkn2, Ptpn12, Rac1, Rdh10, Sall4, Yap1

Gene set: MP_ABNORMAL_ROSTRAL_CAUDAL_BODY_AXIS_EXTENSION
anomaly in or failure of the long (rostral-caudal) axis of the body to elongate normally once patterning has been established
Exact source: MP:0003885
